BAG4
Homo sapiens, Harmonizome dataset Pathway Commons Protein-Protein Interactions

BCL2-associated athanogene 4. The protein encoded by this gene is a member of the BAG1-related protein family. BAG1 is an anti-apoptotic protein that functions through interactions with a variety of cell apoptosis and growth related proteins including BCL-2, Raf-protein kinase, steroid hormone receptors, growth factor receptors and members of the heat shock protein 70 kDa family. This protein contains a BAG domain near the C-terminus, which could bind and inhibit the chaperone activity of Hsc70/Hsp70. This protein was found to be associated with the death domain of tumor necrosis factor receptor type 1 (TNF-R1) and death receptor-3 (DR3), and thereby negatively regulates downstream cell death signaling. The regulatory role of this protein in cell death was demonstrated in epithelial cells which undergo apoptosis while integrin mediated matrix contacts are lost. Alternatively spliced transcript variants encoding distinct isoforms have been identified. [provided by RefSeq, Mar 2011] (NCBI Entrez Gene Database, 9530)

Link: http://www.ncbi.nlm.nih.gov/gene/9530
Set type: interacting protein
Association: protein-protein associations from low-throughput or high-throughput protein-protein interaction data
Measurement: association by data aggregation

Genes (634):
SRSF5, CUL5, HNF4A, DSP, FUS, GPC4, SNRPE, MTHFD1, KRT78, DDX6, KRT1, WDFY3, RPL3, HPRT1, GABARAP, RPL28, SLC25A5, DHX8, ELAVL1, NIPSNAP2, RPL26L1, ARG1, HSP90AA1, MYBBP1A, EIF4A1,
CUL1, POFUT2, RPS25, ZNF510, FLCN, HSPA4, DDB1, EDC3, TUBB4B, HSPA8, CALR, YWHAZ, U2AF1, CASP10, RASSF1, HNRNPD, NIP7, HSDL2, RPS20, RPLP0, KRT13, RBM15, SRRM2, EEF1D, VIM,
RPS16, CSTA, OAT, RPL31, CCT8, PRKAR2A, TRIM21, HSPA7, FLG, IQSEC1, HNRNPC, DHX57, GNL3, GPC6, H2AC4, GAR1, HLA-B, EXOSC2, GRSF1, LLGL1, UBE2L3, PHB2, RUVBL1, SNRPD3, KRT6C,
CHD4, RPS14, SNRNP70, YTHDC2, SRSF4, PRPF38B, SNRPG, C1QBP, HUWE1, MLF2, HSPA2, MOV10, DDX27, AMPD1, ST13, NUP214, KHSRP, ENO1, TUBA1A, HSPA6, CHTOP, IGF2BP1, PRDX6, TSR2, CPAP,
SAFB2, NOP2, KPNA2, ENO2, SHMT1, NXF1, U2SURP, SNRPD1, TXN, TIA1, RBMX, SEC23A, GMDS, HNRNPH3, HSPD1, DAZAP1, MAT2A, BAG3, RPS17, DYNC1H1, RPS3, TUBA4A, MPP2, RBM3, APOBEC3B,
BUB3, CPSF1, LSM2, RPL23A, MYO1B, DHX9, H1-10, SRRT, COPB1, RPS2, HSF2, DKC1, H2AZ2, CCT2, RPL4, HAT1, PHGDH, RPL30, SET, GPI, STUB1, AGO3, STBD1, PAICS, RPL10,
FTSJ3, EXOSC1, MYCBP2, DDX1, TSR1, KRT14, ZNF207, RPL19, PFN1, YWHAE, RPS23, ACTB, SEC23B, RBM28, NUDT1, AHSA1, SYNCRIP, YWHAQ, MRPS14, RAB3GAP2, SNRPC, ILF2, BCAS2, RNPS1, RPS8,
NAP1L1, ZC3H4, DLAT, CFL1, BCL2, PPP1CC, KRT5, PWP1, CKB, PABPC4, H2BC21, SRSF3, LGALS3BP, FLNC, LRRC47, ANAPC1, DARS1, DDX21, CCT4, RPS7, HADHB, AGO1, HNRNPR, COPS5, KEAP1,
ATP1A2, RPL5, MDH2, CARM1, TECR, RPLP1, NEDD4, GABARAPL2, CCT7, H4C6, EFTUD2, KYAT3, ZNF638, RBM22, GLO1, RPS10, RPS24, ACTBL2, MAP1LC3A, RANBP6, RPL14, SERBP1, RPL38, ATG3, SF3B3,
H2BC13, KLHL12, HSP90B1, HERC2, CLTC, SDHB, PDIA6, RPS9, DUT, PRKDC, RBM12B, MIF, NUP88, HSD17B10, HSPE1, EXOSC10, SLC25A13, CCT6A, SMARCB1, RPL18A, SFPQ, TUBB1, PTBP1, XRCC6, ZNF326,
MATR3, KRT9, HNRNPAB, TUBA3C, DDX17, RFC5, ACACA, RPL10L, EEF1G, YLPM1, DNAJB12, NUDT21, RPL23, LARP1, ATP5F1A, ATG4B, PUF60, HNRNPA0, RPL6, DNAAF4, PRDX2, HNRNPA3, SRSF2, FAU, UBA52,
DNAJC7, PCBP1, KRT76, CTPS1, GLA, TUBB2A, NEK1, PRDX4, LGMN, TUFM, HNRNPH1, CUL3, SEC61A1, RPL27, PRPF19, PURA, RPF2, CUL9, RBBP4, PPA1, PSMB1, HNRNPUL1, NRF1, LTV1, PLRG1,
PKM, MCL1, MTHFD1L, HSPBP1, RPS4X, WDR77, SRSF9, HSP90AA2P, TPI1, PDXK, APOBEC1, WBP2, DCP1B, DDX5, DHX15, SIM2, NUCLEOLIN, ERH, CAPZB, TARDBP, EEF2, RPL12, HNRNPM, FLG2, ACTA2,
HSPA1L, MMP2, TIAL1, DGAT2L7P, ATG4A, RBMXL2, CAD, XPNPEP3, RPL22, TET3, TAF1, HSP90AB2P, MSH6, SEC24C, CAND1, RCC2, KRT27, GART, DNAJB1, RRP1, EIF6, TTN, EWSR1, RBM15B, RPL7A,
DHX30, EEF1A1, RPS18, XRN2, CSNK2A1, BRIX1, MCM3, HSPA9, HNRNPL, PRKCI, FLYWCH2, HSPA4L, DOCK7, PRPF8, KRT2, RASSF5, GTF2I, RPS13, RRS1, HNRNPK, NSMAF, EXOSC9, XRCC5, RUVBL2, MAP4,
RO60, MAP7D1, PRDX3, SPTAN1, TEX10, DNAJC10, RPL8, CPSF6, AHCY, STK3, RPL13, TMEM160, NCOA7, UNC80, GFAP, EPRS1, PDHB, DDX20, HNRNPU, SNRPA, TRA2A, PRKAA1, TNRC6B, HNRNPDL, SNRNP200,
SLC25A3, MAP1B, SLC16A1, DDX24, NIPSNAP1, SMARCC2, JUP, H1-2, TFG, ILF3, HSP90AB1, GAPDH, RPS15A, BEND5, EXOSC4, CD93, HNRNPA2B1, HSPB1, TRAP1, CCT3, KHDRBS1, SNRPB, ATG7, CIZ1, VCL,
SRSF10, RPS6, PPP2R2B, RPL10A, TIMM50, TRIM28, FBL, DAP3, HNRNPCL1, HNRNPH2, STK4, PDCD6IP, PRKAG1, KCNH2, SPTBN1, HADHA, ALDH3A2, MTREX, CLINT1, RTCB, PPP2CA, DNAJA2, RPLP2, UBC, SF3B1,
RPL15, ALDH1B1, CUL2, SLK, YBX3, PPP2R1A, MRPS11, CTSA, CASP8, FASN, MARS1, SLC25A6, HNRNPA1, PDCD6, LUC7L2, RANBP2, MAP1A, WDR48, MRPS22, KRT24, COXFA4, POLR1A, PRPF6, TUBA1C, G3BP1,
DLD, RPTN, NONO, S100A9, RPL36, PCBD1, MTAP, RSL1D1, SAFB, SNRPD2, RPL21, DNAJC9, RBM14, CDC5L, ATP1A1, EEF1B2, DENND3, PLOD1, HACD3, TRIM41, IQGAP2, HYOU1, DNAJB6, YBX1, SEC24A,
ZCCHC8, EIF5A, SEC24B, FAM91A1, RPL24, SRPX, RPS5, RPL7L1, DYNC1LI1, PSMB5, GSTP1, PLEC, KRT75, HP1BP3, PRDX1, PRPF39, PRKCZ, NUDT16L1, YTHDF2, RPL37A, DDX41, KRT10, AIFM1, PPIA, THOC6,
MAP1LC3B, DCUN1D1, PHB1, PCMT1, KRT77, IARS1, GRWD1, NPM1, CUL4A, STRBP, AGO2, YAE1, RBBP6, KRT71, TGM3, RPL18, LYAR, NUP210, FOXK2, TUBB, SRSF1, SSBP1, C8orf33, TNFRSF1A, SSB,
CCT5, PCNA, U2AF2, KBTBD6, SRSF7, FYCO1, ALB, MAP1S, RCBTB1, SQSTM1, DCP1A, PSMC4, CORO1C, PLOD3, TAF15, NEDD8, H1-0, IQCB1, PABPC1, MCCC2, IRS4, SSR4, CSTB, CBS, FOXK1,
HNRNPUL2, PRH2, RPL11, BCKDHA, ZC3HAV1L, NME1, HNRNPF, IGF2BP2, CSNK2A2, STK11, CLTCL1, GMPS, TCP1, CBR3, PSME3, RCN2, DOK1, FLNB, GMPPA, FNIP1, DNAJA1, C18orf32, HSPA1B, GRB2, BAG2,
NCOA5, ATP5F1B, COA6, CYP2C8, SF3A1, TPR, EEF1A2, GABRB1, HSPA5, IPO5, DSG1, KRT16, EIF5A2, TEFM, NKRF, IGF2BP3, RBM39, HSPH1, TOP1, GGH, CNN3, SAMHD1, AMT, HSD17B4, SRP9,
TBC1D15, TNFRSF25, SDHA, NFKB1, DDX3X, PEF1, NEK9, RNMT, F8
